# transmembrane signaling receptor activity

Organism: Caenorhabditis elegans
Source: Gene Ontology annotations
Aspect: molecular function
Further genes annotated only to more specific terms: 737
Evidence codes: IBA biological aspect of ancestor; IC inferred by curator; IDA direct assay; IEA electronic annotation; ISS sequence or structural similarity; TAS traceable author statement

Combining with an extracellular or intracellular signal and transmitting the signal from one side of the membrane to the other to initiate a change in cell activity or state as part of signal transduction.

Genes annotated directly (12):
- lin-12 (lin-12/Notch intracellular domain): enables, ISS PMID:3419531
- bam-2 (Neurexin-related protein bam-2): enables, IBA
- glp-1 (glp-1/Notch intracellular domain): enables, IC PMID:7607080; ISS PMID:1457827
- lite-1 (High-energy light unresponsive protein 1): enables, ISS PMID:18687026
- pat-2 (Integrin alpha pat-2): enables, IDA PMID:22615577
- xtr-1 (MX region of TRA-2 Related): enables, IEA; IBA
- lat-1 (Latrophilin-like protein 1): enables, IEA; ISS PMID:19853563
- nrx-1 (Neurexin-3-beta): enables, IBA
- tra-2 (Sex-determining transformer protein 2): enables, IEA; IBA
- ina-1 (Integrin alpha ina-1): enables, IDA PMID:22615577
- lmbr-1 (LIMR family protein R05D3.2): enables, IBA
- sra-11 (Serpentine receptor class alpha-11): enables, TAS PMID:16051801

Genes annotated directly: enables, IEA (186):
lgc-27, lgc-53, lgc-54, acr-24, srg-47, lgc-45, srg-11, acc-4, avr-15, lgc-50, mom-5, srg-29, lev-1, lgc-51, lgc-34, lgc-42, srg-51, xtr-2, srg-28, lgc-43, exp-1, acr-7, lgc-40, srb-12, lgc-25,
eat-2, acr-5, srg-59, srg-16, srb-13, srg-45, lgc-6, srg-44, srv-2, srg-66, srg-40, lgc-35, lgc-39, lgc-37, lgc-55, srg-13, avr-14, lgc-14, srg-10, lgc-19, srg-9, des-2, acr-9, mig-1, srg-58,
lgc-13, srg-14, glc-4, glc-2, lgc-58, srv-3, glc-1, srg-36, K11E4.6, lgc-8, srg-67, Y54G2A.77, lgc-36, acr-14, pdfr-1, lev-8, lgc-21, dhrr-1, lgc-4, srb-16, srb-3, srg-55, srg-54, srg-8, srg-31,
lgc-9, acc-1, lgc-38, acr-19, srg-48, lgc-15, srb-5, gab-1, srg-60, lgc-28, lgc-20, srg-65, srg-41, acc-3, srg-6, lgc-23, srg-24, R13A5.15, srg-15, srg-42, pbo-5, srg-57, unc-38, srg-30, unc-29,
lgc-46, acr-20, srg-56, srg-33, srg-64, cfz-2, deg-3, acr-18, acc-2, srg-46, lgc-56, lgc-47, srg-5, lgc-44, unc-63, pbo-6, lgc-29, acr-23, srg-4, srg-17, srg-32, lgc-22, srv-5, srg-39, lgc-32,
lgc-1, lgc-11, srg-3, acr-17, lgc-31, lgc-10, srg-26, lgc-12, mam-1, acr-10, srg-53, acr-21, lgc-41, lgc-7, srg-37, srg-61, acr-25, srb-15, lgc-52, srg-69, srg-1, srg-50, srg-7, lgc-57, srb-1,
acr-2, srg-38, acr-6, lgc-18, srg-2, srg-23, acr-3, lgc-17, srb-11, acr-11, srg-34, mod-1, acr-16, acr-8, srg-62, lgc-24, lgc-16, seb-3, Y54G2A.38, srb-17, lgc-49, srb-6, lgc-48, acr-15, lat-2,
lgc-26, srg-68, cup-4, lgc-5, lgc-30, srg-20, srg-22, sra-38, srg-27, srg-25, srg-21

Identifier: GO:0004888
Synonyms: transmembrane signalling receptor activity
Parent terms: is a signaling receptor activity
Child terms with annotated genes: cytokine receptor activity (2); G protein-coupled receptor activity (680); olfactory receptor activity (186); osmosensor activity (1); netrin receptor activity (2); axon guidance receptor activity (2); glutamate receptor activity (13); hedgehog receptor activity (2); acetylcholine receptor activity (7); GABA receptor activity (10); semaphorin receptor activity (2); transmembrane receptor protein phosphatase activity (3); transmembrane receptor protein kinase activity (38); collagen receptor activity (1); Wnt receptor activity (3); serotonin receptor activity (1)
